Organism: Mus musculus
Source: Gene Ontology annotations
Aspect: cellular component
Evidence codes: ISO sequence orthology

Genes annotated directly (2):
- Hnrnpc (heterogeneous nuclear ribonucleoprotein C): located in, ISO
- Hnrnpa1 (heterogeneous nuclear ribonucleoprotein A1): located in, ISO

GO term: nucleoplasmic periphery of the nuclear pore complex
Nucleoplasm situated in close proximity and peripheral to a nuclear pore complex.
Identifier: GO:1990826
Parent terms: is a cellular anatomical structure; part of nucleoplasm
